stil
Homo sapiens, Harmonizome dataset GeneRIF Biological Term Annotations

SCL/TAL1 interrupting locus. This gene encodes a cytoplasmic protein implicated in regulation of the mitotic spindle checkpoint, a regulatory pathway that monitors chromosome segregation during cell division to ensure the proper distribution of chromosomes to daughter cells. The protein is phosphorylated in mitosis and in response to activation of the spindle checkpoint, and disappears when cells transition to G1 phase. It interacts with a mitotic regulator, and its expression is required to efficiently activate the spindle checkpoint. It is proposed to regulate Cdc2 kinase activity during spindle checkpoint arrest. Chromosomal deletions that fuse this gene and the adjacent locus commonly occur in T cell leukemias, and are thought to arise through illegitimate V-(D)-J recombination events. Multiple transcript variants encoding different isoforms have been found for this gene. [provided by RefSeq, Jul 2008] (NCBI Entrez Gene Database, 6491)

Set type: biological term
Association: gene-biological term associations from literature-supported statements describing functions of genes
Measurement: association by literature curation

Genes (4):
STIL, PLK4, SASS6, CPAP
